Gene list: PMC6361573-CAS-110-617-s002.docx-0-HIF1A HIF1A
Species: Homo sapiens
Database: Enrichr library Rummagene transcription factors
Study: PMC6361573
Set type: gene sets mined from supplementary tables of open-access papers
Resource: https://rummagene.com/

Genes (14):
KDM5C, KEAP1, M6PR, MSGN1, MTOR, NF2, NFE2L2, PBRM1, PDGFRB, PIK3CA, PIK3CG, PTEN, RHEB, RPL14
